Organism: Mus musculus
Source: miEAA, GO Annotations indirect mature

microRNAs (59):
- mmu-miR-204-5p
- mmu-miR-758-3p
- mmu-miR-5101
- mmu-miR-804
- mmu-miR-467f
- mmu-miR-195a-5p
- mmu-miR-669m-3p
- mmu-miR-24-3p
- mmu-miR-1195
- mmu-miR-425-5p
- mmu-miR-320-3p
- mmu-miR-1933-3p
- mmu-miR-466i-3p
- mmu-miR-466q
- mmu-miR-466m-3p
- mmu-miR-212-3p
- mmu-miR-129-5p
- mmu-miR-692
- mmu-miR-5135
- mmu-miR-298-5p
- mmu-miR-1896
- mmu-miR-9-5p
- mmu-miR-329-3p
- mmu-miR-431-5p
- mmu-miR-3074-2-3p
- mmu-miR-324-3p
- mmu-miR-466o-3p
- mmu-miR-362-3p
- mmu-miR-1953
- mmu-miR-3082-5p
- mmu-miR-21a-5p
- mmu-miR-17-5p
- mmu-miR-6920-5p
- mmu-miR-669b-5p
- mmu-miR-139-5p
- mmu-miR-132-3p
- mmu-let-7b-5p
- mmu-miR-450b-3p
- mmu-miR-3089-5p
- mmu-miR-149-5p
- mmu-miR-340-5p
- mmu-miR-1199-5p
- mmu-miR-3100-5p
- mmu-miR-98-5p
- mmu-miR-706
- mmu-miR-3470a
- mmu-miR-574-5p
- mmu-miR-10a-5p
- mmu-miR-466f-3p
- mmu-miR-181a-5p
- mmu-miR-10b-5p
- mmu-miR-136-5p
- mmu-miR-669c-3p
- mmu-miR-741-3p
- mmu-miR-26a-5p
- mmu-miR-669e-5p
- mmu-miR-3062-5p
- mmu-miR-186-5p
- mmu-miR-339-5p

microRNA set: collagen catabolic process (GO:0030574)
